# MICOS complex

Organism: Aspergillus nidulans FGSC A4
Source: Gene Ontology annotations
Aspect: cellular component
Evidence codes: IBA biological aspect of ancestor; IEA electronic annotation

Mitochondrial inner membrane complex involved in maintenance of crista junctions, inner membrane architecture, and formation of contact sites to the outer membrane. In Saccharomyces cerevisiae the complex has six subunits: MIC10, MIC12, MIC19, MIC26, MIC27, and MIC60.

Genes annotated directly (3):
- ANIA_01347 (MICOS complex subunit Mic12 family protein): part of, IEA
- ANIA_11278 (MICOS complex subunit MIC10): part of, IEA
- mic60: part of, IBA

Identifier: GO:0061617
Synonyms: Fcj1 complex; MINOS complex; mitochondrial contact site and cristae organizing system; MitOS complex
Parent terms: is a inner mitochondrial membrane protein complex
